Organism: Mus musculus
Source: Gene Ontology annotations
Aspect: biological process
Evidence codes: IDA direct assay

Genes annotated directly (6):
- Paqr3 (progestin and adipoQ receptor family member III): involved in, IDA PMID:29331071; IDA PMID:35710596
- Huwe1 (HECT, UBA and WWE domain containing 1): involved in, IDA PMID:29331071
- Stub1 (STIP1 homology and U-Box containing protein 1): involved in, IDA PMID:35710596
- Twist1 (twist basic helix-loop-helix transcription factor 1): involved in, IDA (occurs in brown adipose tissue) PMID:19345188
- Plin5 (perilipin 5): involved in, IDA PMID:22675471
- Asxl1 (ASXL transcriptional regulator 1): involved in, IDA PMID:21047783

GO term: negative regulation of peroxisome proliferator activated receptor signaling pathway
Any process that stops, prevents, or reduces the frequency, rate or extent of the peroxisome proliferator activated receptor signaling pathway.
Identifier: GO:0035359
Synonyms: negative regulation of peroxisome proliferator activated receptor signalling pathway; negative regulation of peroxisome proliferator-activated receptor signaling pathway; negative regulation of PPAR signaling pathway
Parent terms: is a regulation of peroxisome proliferator activated receptor signaling pathway; is a negative regulation of intracellular signal transduction
Regulates: negatively regulates peroxisome proliferator activated receptor signaling pathway
